chronic atrial and intestinal dysrhythmia
Danio rerio, Alliance of Genome Resources disease annotations

A syndrome characterized by a unique combination of cardiac arrhythmias and intestinal pseudo-obstruction. It has material basis in the mutated SGOL1 protein. Distinctive clinical features include atrial dysrhythmias, sick sinus syndrome (SSS) and valve anomalies and chronic intestinal pseudo-obstruction (CIPO).

Identifier: DOID:0060339
Synonyms: CAID; CAID syndrome
Parent terms: is a intestinal pseudo-obstruction; is a heart disease; is a syndrome; is a Cardiac Arrhythmias
Evidence codes: IEA electronic annotation

Associated genes (1):
- sgo1 (shugoshin 1): implicated via orthology, IEA based on SGO1 (Hsa)
